# PMC4675970-srep17957-s4.xls-Sheet1-FCD3 Down

Organism: Homo sapiens
Source: Enrichr library Rummagene signatures
Set type: gene sets mined from supplementary tables of open-access papers
Resource: https://rummagene.com/

Labelled down (943):
VAMP2, RRP7A, BBIP1, CSRNP1, HNRNPA1, COBLL1, TRAF4, RGS16, POLR2M, EREG, EZR, MAX, SPATA2, TRAK1, USP8, TMEM88, PIK3C2A, HEPH, KLF6, CYP2C9, GGTA1, DCUN1D5, HNRNPD, PDXDC1, RBPJL,
TGM2, RNMT, TRAT1, CLRN3, RHEB, PSMD11, FBXW10B, KCNK7, HES1, SLC1A7, USP15, FBXW10, CD80, MAP9, RAB7A, MPP7, MED6, GPR101, PARD6B, SMAD4, SLC9A8, HEXIM1, PHF1, MUC4, RBM38,
NRIP1, SLC5A12, EFNA2, FAM209B, BORCS6, USP7, MEF2D, PDXDC2P, RANBP17, APBA2, PRNP, OPA1, CGRRF1, FBXO10, DTNB, ZNF274, HTR3B, PDE4C, TMEM45B, RC3H2, KLRB1, ERCC4, BAIAP3, TAGAP, ADAMTS2,
FOSL1, RNF10, COMMD5, RERG, ANKRD44, KDM5B, POGK, JUN, HERC3, ARHGEF40, DCAF8, LHX3, RAPGEF2, RASGEF1B, LTK, ANXA1, CHPT1, ARF1, BLTP1, HHIPL1, N4BP3, TCF25, NECAP2, ZBTB44, BRAF,
PSPC1, ST18, FYRD1, KDM7A, CDK16, CNIH4, GATA4, COX4I1, ACSL6, RAB2A, CALN1, GLRB, ETNPPL, FPR3, EIF4A2, HNRNPA1L2, RUNX1T1, KLF2, CDS2, CD2, MTMR6, FAM117B, DDX49, PPP2CA, CNOT4,
TAS2R20, KLF9, ITGA2, NOG, ZNF709, HELZ2, HERPUD2, TAS2R19, TMTC1, SRSF8, TRIP11, GORAB, DUSP10, TSC22D2, DPYSL5, SULT1C2, PDE4B, CUL4A, RANBP10, TCF7, KLHL24, EFNB2, DLGAP1, IRF1, CFAP53,
ANKRD24, PHLDA1, TAMALIN, YTHDC1, PCIF1, PIK3IP1, PVR, RGCC, UBR4, H1-6, GNL1, GRID1, CNPY3, IL6, TRPC6, CRAMP1, GOSR1, NKAPD1, SKIL, MYLIP, EIF4G3, KMT2A, MFAP3L, ABCC4, YES1,
DNAJC27, HNRNPA1L3, EGR4, CRABP1, SH2D1A, CLIP1, COX19, MIPOL1, CTDSPL2, TGFBR3, NKAIN4, SMURF1, MDM4, APLP2, RNF103, FRS2, GNA12, TAS2R50, ERMN, PLK3, NDUFA7, MET, SORCS1, DCTN4, ARRDC4,
DCTN2, BAG4, PCDHGA11, TAB3, CCDC91, METTL16, PCDH17, DCP1A, MAP3K8, RAP1GAP2, PLEKHA1, ST8SIA2, EQTN, MEX3C, CCR7, KLK15, NKX2-1, CRTAM, RHOBTB1, ITK, SKP1, DUSP1, IFFO2, GRIN2C, ZSCAN18,
HIPK1, ARFGEF2, LPAR2, MEF2A, EIF2AK3, MARCKS, CALD1, PNO1, VIM, HHIPL2, ERBB4, ZEB1, REM2, IFT22, TSPYL1, AFDN, DSCAML1, SP3, DDX3Y, SEC14L2, CFAP69, FEM1B, NAP1L4, CYLD, TRIO,
HNRNPCL2, ARHGEF7, CRIP2, SIK3, NAPB, ELL2, BTBD7, HNRNPH3, USP12, COL6A1, AHI1, RGS7, VAC14, PELI1, WDR86, ELK4, PSMG4, TSPYL6, NUB1, SCARA3, BCL11B, TAS2R46, CXCL16, TSTD2, TAS2R33,
LRRN2, FAM209A, ADNP2, GPATCH3, HNRNPCL4, UBE2I, LRRC4, SPOPL, PBXIP1, PGAP1, FTH1, BLTP3B, ATOH7, RBM39, PTBP1, ZBTB10, INPP4B, MAGEB6B, MXD4, RGS1, LCP2, GNRHR, FNDC11, CYCS, PAFAH1B2,
UTY, MLF1, TEAD2, SALL4, PTPN5, KDM6A, CLCA2, IL12A, EFHD2, NR1I3, CAND1, PYROXD1, GRIK5, PTGS1, ZNF3, RRP7BP, CLU, SNED1, RIPOR1, CRACDL, QKI, OGA, BSDC1, IL7R, CRY2,
CCNL1, PTPRF, KCNK10, ZFP36, RB1CC1, IREB2, C2CD2L, LRFN5, GIMAP7, CYTH3, SIAH1, POLR3E, CHD7, SIN3A, MAL, HOMER3, FKBP6, FMNL1, CACUL1, USP42, BMPR2, RGL3, TCP11L2, PMAIP1, HNRNPC,
MIDN, GH1, UBALD1, MED23, NELL2, ETV3, ZNF703, PCSK5, SART3, HBD, DCLK1, RHBDD2, LRRFIP1, ZFYVE16, IVNS1ABP, SLC11A1, INTS10, TAF10, ITIH4, CD3D, SPOCK2, GNMT, ERO1B, MYADM, TNRC6C,
CYP2C18, CSHL1, VSNL1, NLGN3, YME1L1, KDM5C, ZXDA, TBX5, LSMEM1, MTMR12, YPEL5, TPP2, RHOB, NSUN7, GDNF, GNAQ, CAPN13, VAV3, CMTM4, RSPH4A, UBE2B, GH2, MSTN, MYSM1, VPS13D,
SNIP1, SERPINE1, OPCML, NAA16, VIRMA, WHAMM, EGFR, MOB4, CNGA1, OTOF, SPAG9, ZBTB21, BRWD1, SPRY1, KLF11, KDM6B, STK38, GLIS3, SLC6A19, TMEM63B, H3-3A, RIT1, CIRSR, A1CF, KLF4,
PPIL4, NACA, FGF18, TFG, VPS13B, GNAS, CASP9, DDX3X, PIM3, ABCG1, CSRNP3, STIM2, ZBTB43, DUSP16, SCNN1A, SYNPO2, DUSP8, HYCC2, JAM3, IP6K1, FOXN4, ABHD13, RAB18, RBM48, MMP1,
RIPK1, ZNF335, CLP1, AP1S3, GAB2, PDE4A, FERMT2, CD69, WDR48, MATN1, STARD10, HTR4, YY1, FBXL14, APOM, HNF1A, AREG, ZFP36L2, SSBP2, PTPRG, DLL1, LMNA, NDUFA10, ZBTB16, FOXA2,
HSPA9, PHF7, RAB21, CH25H, NBEA, TNFAIP3, CLEC4F, NGEF, VIL1, PDE3A, FBXO33, GRIA4, EIF5, PHLDA2, PRKRA, B3GLCT, SPATA22, CCDC198, IQSEC3, GABRB3, NDE1, RYK, IBTK, SGSM1, ARIH1,
HBB, MSH6, MGAT4A, LZTS3, KLHL20, DLG2, SRSF11, CMKLR1, PPP4R3B, EPHA10, ARL4A, FGFR2, CSH1, DSG3, LDLRAD4, TAS2R31, GTF3C4, DSTYK, WDR26, SEZ6L, AGAP3, TAS2R30, ZXDC, POU2F3, PPP1R2B,
TEX11, ZNF394, ADAMTS5, PIK3CA, IRS2, RAB22A, FOSL2, PRR7, MMP24, CCDC50, TUSC3, EIF1B, TNFAIP6, FOSB, FGF9, KLF3, MED13, PPIL6, MAGI1, ZXDB, SF1, MAK, ATN1, ESYT2, ITPKB,
CFAP410, CLDN19, ACOX2, USP30, PER1, TRAF6, ZBTB24, MORN5, L3MBTL3, TXNIP, SENP6, TMX4, PTP4A1, CNST, DICER1, ATF3, GABARAPL3, DNPEP, PHYHIP, CWC25, NFASC, KIF1A, CTBP1, AKAP8, ATAD2B,
CD55, HECA, SUB1, PER2, CD44, CHD2, MTMR10, DEUP1, SPATA32, PEX5L, TPBG, PLA2R1, PSEN1, SEC61A2, PPP1R2, CYP2C19, RNF38, ORM2, MYH2, TAS2R43, SLC37A1, ADAM33, PRR15, BRD7, DDX50,
ATG14, SVEP1, SNX9, FAM169A, COL1A1, ENY2, TCF7L2, APPL2, GCNT7, ABCB1, RAB11FIP4, TP53INP2, JMY, ARSI, RBM33, MMP16, DLG3, AFF4, CFTR, PATJ, JUNB, ARID4B, BCL2L15, MTMR3, KAT6A,
DENND4A, FBXO3, TAF5L, RNASEH1, IFT57, TRIR, RABGAP1, KLF7, SMAD7, RRP15, LRATD2, CTCFL, LARGE1, ZNF639, RARA, SSH2, TBX2, LZTFL1, IQCN, BCL2, VCPKMT, MBNL2, CALCA, PILRB, MCF2L,
HNRNPCL1, NR4A3, MPHOSPH8, KLK1, ARL5A, DYNC2H1, NDUFB4, DRC2, CYRIA, TMF1, AOC3, MEGF6, ZNF324, ICOSLG, CD28, TECTA, MSI2, ADGRB3, JCAD, TXNL1, TVP23A, CFAP45, SIPA1L1, TGIF1, TAS2R36,
CFAP210, SLC24A4, SON, TAPT1, PPTC7, COL14A1, KLF14, CNDP1, MTO1, CELSR1, TMEM67, COPS2, KPNA4, IRF2BPL, B4GALT1, TLE1, ING3, RPS6KA5, TNFRSF25, FFAR1, CASR, ORM1, CD5, FOXA1, BTF3L4,
RREB1, GNA13, PCLO, SLC9A1, MTSS1, TERF2, FCER2, GPR171, MLLT10, NNMT, TNS4, RSPH1, PHF21B, KCNJ3, ARID4A, IL6ST, SCARB2, IRAK2, TMED5, GPRASP1, OSBP, FOXP1, FOXC2, NUP88, RSF1,
CREBZF, SARAF, OR5P2, CD8A, MED31, H3-5, GSE1, KPNA1, ZMYM5, SH2B3, MVB12B, PPM1B, CCDC66, NMT2, TAS2R45, FPR2, ZAR1, HIVEP1, UBXN1, FKRP, NFKB2, ZNF821, RBBP6, ARHGAP24, NFKBID,
MAGEB6, GAB1, BACH1, ECRG4, WIPF1, SUSD4, TRAPPC4, JMJD1C, RGS2, CDKN1A, NCOA3, TNKS2, FBXO42, ABCA1, SEC61B, TTC7A, PHC3, PPP1R15A, RCHY1, RAB11FIP2, HBP1, ZNF551, PPM1A, INO80D, AHNAK,
SLC6A15, EPSTI1, PRKAR1A, SOS2, AP5M1, FXYD3, KCNJ8, FOXP4, ARAF, SGSM2, AK1, DCUN1D1, OPN1SW, MAPK8IP3, PRPF18, MAFK, ZNF496, AUTS2, CLEC4G, LMTK2, LONRF1, CCDC93, VSIR, GOLGA4, CSNK1A1,
CWF19L2, VIPR2, SPON1, DHX36, INTS4, JARID2, NDUFAF5, OR51I1, PDE4D, IKZF5, EID3, ARG1, TOR3A, GUCY1A2, CSH2, CDC42, TMEM221, MMP28, ZZEF1, CASZ1, SGSH, KCNH8, RASGRP4, HERC1, IFRD1,
ARRDC2, NEXMIF, TSC22D3, RIN3, MTRFR, CD6, NIPAL4, CARD14, TRA2A, FYB1, S1PR1, AREL1, NRP2, MALL, ZBTB22, AK5, HUS1B, PPP1R3C, KY, CUL1, EDRF1, GAS2L2, ITCH, C5AR2, CHD1L,
NR4A1, IL1R2, RPRD2, CIRBP, PTBP2, PRDM4, FAM24B, SMCHD1, ZNF638, GPR173, FNBP4, CALCOCO2, ATP2B1, BAMBI, EML4, RBP2, USP38, GTPBP1, NR1D2, ZRANB1, SPINK4, SLC3A1, TGFB1, POLR1H, ZNF324B,
PCMTD1, FAM199X, SLC49A4, CAMK1D, WNK1, LOXL2, TF, TRIM50, SQSTM1, LRRN3, CXCR4, ICOS, DST, JUND, GABPB1, SLC18A2, ZNF329, POLK, CCNJ, SRSF3, SAMD8, PDCD4, GATA3, IDS, FOXK1,
WDR20, NOL4L, CDC14A, CHMP1B, SPG7, RRP12, PPP1R2P1, SAR1B, RICTOR, FOS, SLC22A5, SH3D19, SCNN1G, GABARAPL1, EGFLAM, P2RY14, DDX19B, CFAP126, CDK6, ACTR3, PCM1, FAM24A, SNRNP200, NDFIP1, TBX1,
KHNYN, AKIRIN1, MYT1L, R3HCC1L, ANKRD11, PID1, GAB4, OBSL1, CREBRF, TLCD5, SNN, NR4A2, SLAMF8, BTG1, PRKD3, KCNRG, LATS1, EIF1

Study: PMC4675970
